GO term: hyaluronan synthase activity
Species: Canis lupus familiaris
Database: Gene Ontology annotations
Description: Catalysis of the reaction: UDP-D-glucuronate + UDP-N-acetyl-D-glucosamine = [beta-N-acetyl-D-glucosaminyl-(1->4)-beta-D-glucuronosyl-(1->3)](n) + 2n UDP.
Identifier: GO:0050501
Parent terms: is a UDP-glycosyltransferase activity; is a hexosyltransferase activity
Aspect: molecular function
Evidence codes: IBA biological aspect of ancestor; IEA electronic annotation

Genes annotated directly (3):
- HAS3 (hyaluronan synthase 3): enables, IEA
- HAS1 (hyaluronan synthase 1): enables, IEA; IBA
- HAS2 (hyaluronan synthase 2): enables, IEA; IBA
